# maintenance of centrosome location

Organism: Homo sapiens
Source: Gene Ontology annotations
Aspect: biological process
Evidence codes: IBA biological aspect of ancestor; IMP mutant phenotype

Any process in which a centrosome is maintained in a specific location within a cell and prevented from moving elsewhere.

Genes annotated directly (4):
- AKAP9 (A-kinase anchoring protein 9): involved in, IMP PMID:25657325; IBA
- GPSM2 (G protein signaling modulator 2): involved in, IMP PMID:21816348
- SPOUT1 (SPOUT domain containing methyltransferase 1): involved in, IMP PMID:25657325; IBA
- TBCCD1 (TBCC domain containing 1): involved in, IMP PMID:20168327; IBA

Identifier: GO:0051661
Parent terms: is a centrosome localization; is a maintenance of organelle location
